Organism: Homo sapiens
Source: miEAA, miRWalk GO mature

microRNAs (17):
hsa-let-7b-5p, hsa-miR-125a-5p, hsa-miR-135a-5p, hsa-miR-155-5p, hsa-miR-15a-5p, hsa-miR-193b-3p, hsa-miR-199a-5p, hsa-miR-24-3p, hsa-miR-26b-5p, hsa-miR-30a-5p, hsa-miR-30c-5p, hsa-miR-30d-5p, hsa-miR-331-3p, hsa-miR-335-5p, hsa-miR-340-3p, hsa-miR-346, hsa-miR-92b-3p

microRNA set: GO0006750 glutathione biosynthetic process
